# euchromatin

Organism: Homo sapiens
Source: Harmonizome dataset GO Cellular Component Annotations 2015
Set type: cellular component

A dispersed and relatively uncompacted form of chromatin. (Gene Ontology, GO_0000791)

Genes (29):
- ALKBH1 (alkB homolog 1, histone H2A dioxygenase)
- ANKRD2 (ankyrin repeat domain 2)
- CBX2 (chromobox 2)
- CBX3 (chromobox 3)
- CECR2 (CECR2 histone acetyl-lysine reader)
- CREB1 (cAMP responsive element binding protein 1)
- CTNNB1 (catenin beta 1)
- DNMT3A (DNA methyltransferase 3 alpha)
- H1-0 (H1.0 linker histone)
- H1-1 (H1.1 linker histone, cluster member)
- H1-2 (H1.2 linker histone, cluster member)
- H1-3 (H1.3 linker histone, cluster member)
- H2AZ1 (H2A.Z variant histone 1)
- H3-5 (H3.5 histone)
- JUN (Jun proto-oncogene, AP-1 transcription factor subunit)
- NR1H4 (nuclear receptor subfamily 1 group H member 4)
- NSMF (NMDA receptor synaptonuclear signaling and neuronal migration factor)
- PRDX1 (peroxiredoxin 1)
- RBMX (RNA binding motif protein X-linked)
- RNF2 (ring finger protein 2)
- RRP1B (ribosomal RNA processing 1B)
- RUVBL2 (RuvB like AAA ATPase 2)
- SIRT1 (sirtuin 1)
- SMARCA4 (SWI/SNF related BAF chromatin remodeling complex subunit ATPase 4)
- TBP (TATA-box binding protein)
- TRIM24 (tripartite motif containing 24)
- TRIM28 (tripartite motif containing 28)
- TRNP1 (TMF1 regulated nuclear protein 1)
- UHRF1 (ubiquitin like with PHD and ring finger domains 1)

Link: http://amigo.geneontology.org/amigo/term/GO:0000791
